Organism: Mus musculus
Source: Mouse Genome Informatics, Mammalian Phenotype annotations of single-gene genotypes

Genes whose perturbation gives this phenotype (35):
- Abcc9 (ATP-binding cassette, sub-family C member 9): Abcc9<em1Nich>/Abcc9<+> PMID:30089727; Abcc9<em1Nich>/Abcc9<em1Nich> PMID:30089727
- Ace (angiotensin I converting enzyme): Ace<tm1Unc>/Ace<tm1Unc> PMID:7753170; Ace<tm1Unc>/Ace<+> PMID:7753170
- Ace2 (angiotensin converting enzyme 2): Ace2<tm1Pngr>/Y PMID:12075344
- Adra1a (adrenergic receptor, alpha 1a): Adra1a<tm1Pcs>/Adra1a<tm1Pcs> PMID:12093905; Adra1a<tm1Pcs>/Adra1a<+> PMID:12093905
- Adra1d (adrenergic receptor, alpha 1d): Adra1d<tm1Gzt>/Adra1d<tm1Gzt> PMID:11901185
- Agt (angiotensinogen): Agt<tm1Afu>/Agt<tm1Afu> PMID:7989296
- Agtr1a (angiotensin II receptor, type 1a): Agtr1a<tm1Afu>/Agtr1a<tm1Afu> PMID:15087458; Agtr1a<tm1Afu>/Agtr1a<tm1Afu> PMID:7642517; Agtr1a<tm1Afu>/Agtr1a<+> PMID:7642517
- Avpr1a (arginine vasopressin receptor 1A): Avpr1a<tm1Gzt>/Avpr1a<tm1Gzt> PMID:16682631
- Bmal1 (basic helix-loop-helix ARNT like 1): Bmal1<tm1Bra>/Bmal1<tm1Bra> PMID:17360665
- Clcnkb (chloride channel, voltage-sensitive Kb): Clcnkb<em1Haca>/Clcnkb<em1Haca> PMID:27421685
- Cyp11b2 (cytochrome P450, family 11, subfamily b, polypeptide 2): Cyp11b2<tm1Hsk>/Cyp11b2<tm1Hsk> PMID:15731365
- Dusp1 (dual specificity phosphatase 1): Dusp1<tm1Brv>/Dusp1<tm1Brv> PMID:16380513
- Fgf2 (fibroblast growth factor 2): Fgf2<tm1Zllr>/Fgf2<tm1Zllr> PMID:9687490
- Kcnj8 (potassium inwardly-rectifying channel, subfamily J, member 8): Kcnj8<em1Nich>/Kcnj8<+> PMID:30089727
- Klf3 (Kruppel-like transcription factor 3 (basic)): Klf3<m1Cmhd>/Klf3<+> PMID:23874215
- Lep (leptin): Lep<ob>/Lep<ob> PMID:20634301
- Npas2 (neuronal PAS domain protein 2): Npas2<tm1Slm>/Npas2<tm1Slm> PMID:17360665
- Npr3 (natriuretic peptide receptor 3): Npr3<tm1Unc>/Npr3<tm1Unc> PMID:10377427
- Oxsr1 (oxidative-stress responsive 1): Oxsr1<tm1.2Ssy>/Oxsr1<+> PMID:21972418
- Oxt (oxytocin): Oxt<tm1Wsy>/Oxt<tm1Wsy> PMID:12531722
- Ppara (peroxisome proliferator activated receptor alpha): Ppara<tm1Gonz>/Ppara<tm1Gonz> PMID:10801788
- Ptger2 (prostaglandin E receptor 2 (subtype EP2)): Ptger2<tm2Bhk>/Ptger2<tm2Bhk> PMID:10359563
- Ren1 (renin 1 structural): Ren1<tm1Bjm>/Ren1<tm1Bjm> PMID:16895910
- Rgs5 (regulator of G-protein signaling 5): Rgs5<tm1Jhk>/Rgs5<tm1Jhk> PMID:18268011
- Rgsc1051: Rgsc1051/Rgsc1051<+>
- Rgsc1120: Rgsc1120/Rgsc1120<+>
- Rgsc1158: Rgsc1158/Rgsc1158<+>
- Rgsc569: Rgsc569/Rgsc569<+>
- Rgsc676: Rgsc676/Rgsc676<+>
- Rgsc709: Rgsc709/Rgsc709<+>
- Rgsc970: Rgsc970/Rgsc970<+>
- Rgsc995: Rgsc995/Rgsc995<+>
- Slc39a8 (solute carrier family 39 (metal ion transporter), member 8): Slc39a8<tm1.1Brvo>/Slc39a8<tm1.1Brvo> PMID:35784893
- Slc9a3 (solute carrier family 9 (sodium/hydrogen exchanger), member 3): Slc9a3<tm1Ges>/Slc9a3<tm1Ges> PMID:9662405
- Stk39 (serine/threonine kinase 39): Stk39<tm1.2Slin>/Stk39<tm1.2Slin> PMID:20813865; Stk39<tm1.2Slin>/Stk39<+> PMID:20813865

Phenotype: hypotension
sustained low blood pressure at a level that is likely to result in cardiovascular disease and/or other pathological states
Identifier: MP:0001596
Parent terms: is a decreased systemic arterial blood pressure
